Organism: Homo sapiens
Source: Harmonizome dataset GO Biological Process Annotations 2023
Set type: biological process
Association: gene-biological process associations from curated gene annotations
Measurement: association by literature curation

Genes (7):
ABAT, DRD2, DRD3, TGM2, CHRNB2, DRD4, CRHBP

Gene list: response to cocaine
Any process that results in a change in state or activity of a cell or an organism (in terms of movement, secretion, enzyme production, gene expression, etc.) as a result of a cocaine stimulus. Cocaine is a crystalline alkaloid obtained from the leaves of the coca plant. (Gene Ontology, GO_0042220)
Link: http://amigo.geneontology.org/amigo/term/GO_0042220
